GOBP_GLAND_MORPHOGENESIS
Mus musculus, MSigDB 2026.2.Mm, GO biological process

gland morphogenesis

Exact source: GO:0022612

Members (136):
- Ahr (aryl-hydrocarbon receptor)
- Ar (androgen receptor)
- Areg (amphiregulin)
- B4galt1 (UDP-Gal:betaGlcNAc beta 1,4- galactosyltransferase, polypeptide 1)
- Bax (BCL2-associated X protein)
- Bcl2 (B cell leukemia/lymphoma 2)
- Bmp4 (bone morphogenetic protein 4)
- Bmp7 (bone morphogenetic protein 7)
- Bsx (brain specific homeobox)
- Btbd7 (BTB domain containing 7)
- Btrc (beta-transducin repeat containing protein)
- Capn1 (calpain 1)
- Cav1 (caveolin 1, caveolae protein)
- Cav3 (caveolin 3)
- Ccl11 (C-C motif chemokine ligand 11)
- Ccl2 (C-C motif chemokine ligand 2)
- Cd44 (CD44 antigen)
- Cdh1 (cadherin 1)
- Cdkn2a (cyclin dependent kinase inhibitor 2A)
- Csf1 (colony stimulating factor 1 (macrophage))
- Csmd1 (CUB and Sushi multiple domains 1)
- Ctnnd1 (catenin delta 1)
- Cul3 (cullin 3)
- Cyp7b1 (cytochrome P450, family 7, subfamily b, polypeptide 1)
- Dag1 (dystroglycan 1)
- Ddr1 (discoidin domain receptor family, member 1)
- Duox2 (dual oxidase 2)
- Eda (ectodysplasin-A)
- Edar (ectodysplasin-A receptor)
- Egfr (epidermal growth factor receptor)
- Elf3 (E74-like factor 3)
- Epha2 (Eph receptor A2)
- Esr1 (estrogen receptor 1 (alpha))
- Esr2 (estrogen receptor 2 (beta))
- Esrp1 (epithelial splicing regulatory protein 1)
- Esrp2 (epithelial splicing regulatory protein 2)
- Etv4 (ets variant 4)
- Etv5 (ets variant 5)
- Fem1b (fem 1 homolog b)
- Fgf10 (fibroblast growth factor 10)
- Fgf7 (fibroblast growth factor 7)
- Fgf8 (fibroblast growth factor 8)
- Fgfr1 (fibroblast growth factor receptor 1)
- Fgfr2 (fibroblast growth factor receptor 2)
- Foxa1 (forkhead box A1)
- Frs2 (fibroblast growth factor receptor substrate 2)
- Gdf7 (growth differentiation factor 7)
- Gli2 (GLI-Kruppel family member GLI2)
- Gli3 (GLI-Kruppel family member GLI3)
- Hgf (hepatocyte growth factor)
- Hoxa13 (homeobox A13)
- Hoxb13 (homeobox B13)
- Hoxd13 (homeobox D13)
- Id4 (inhibitor of DNA binding 4)
- Igf1 (insulin-like growth factor 1)
- Igf1r (insulin-like growth factor I receptor)
- Igfbp5 (insulin-like growth factor binding protein 5)
- Il6 (interleukin 6)
- Kdm5b (lysine demethylase 5B)
- Lama1 (laminin, alpha 1)
- Lama5 (laminin, alpha 5)
- Lipa (lipase A, lysosomal acid type)
- Lrp5 (low density lipoprotein receptor-related protein 5)
- Lrp6 (low density lipoprotein receptor-related protein 6)
- Med1 (mediator complex subunit 1)
- Met (met proto-oncogene, receptor tyrosine kinase)
- Mmp2 (matrix metallopeptidase 2)
- Msn (moesin)
- Mst1 (macrophage stimulating 1 (hepatocyte growth factor-like))
- Msx2 (msh homeobox 2)
- Ncoa3 (nuclear receptor coactivator 3)
- Nfib (nuclear factor I/B)
- Nfkb1 (nuclear factor of kappa light polypeptide gene enhancer in B cells 1, p105)
- Nherf1 (NHERF family PDZ scaffold protein 1)
- Nkx2-3 (NK2 homeobox 3)
- Nkx3-1 (NK3 homeobox 1)
- Nog (noggin)
- Notch1 (notch 1)
- Notch2 (notch 2)
- Nr3c1 (nuclear receptor subfamily 3, group C, member 1)
- Nrg3 (neuregulin 3)
- Nrp1 (neuropilin 1)
- Ntn1 (netrin 1)
- Ntn4 (netrin 4)
- Pax3 (paired box 3)
- Pax6 (paired box 6)
- Pdgfa (platelet derived growth factor, alpha)
- Pdgfb (platelet derived growth factor subunit B)
- Perp (PERP, TP53 apoptosis effector)
- Pgr (progesterone receptor)
- Phb2 (prohibitin 2)
- Plag1 (pleiomorphic adenoma gene 1)
- Plxna1 (plexin A1)
- Plxnd1 (plexin D1)
- Pml (promyelocytic leukemia)
- Polb (polymerase (DNA directed), beta)
- Prop1 (paired like homeodomain factor 1)
- Ptch1 (patched 1)
- Pthlh (parathyroid hormone-like peptide)
- Rarg (retinoic acid receptor, gamma)
- Rln1 (relaxin 1)
- Robo1 (roundabout guidance receptor 1)
- Rxfp1 (relaxin/insulin-like family peptide receptor 1)
- Rxra (retinoid X receptor alpha)
- Scrib (scribbled planar cell polarity)
- Sema3a (sema domain, immunoglobulin domain (Ig), short basic domain, secreted, (semaphorin) 3A)
- Sema3c (sema domain, immunoglobulin domain (Ig), short basic domain, secreted, (semaphorin) 3C)
- Serpinb5 (serine (or cysteine) peptidase inhibitor, clade B, member 5)
- Sfrp1 (secreted frizzled-related protein 1)
- Shh (sonic hedgehog signaling molecule)
- Slc12a2 (solute carrier family 12, member 2)
- Slit2 (slit guidance ligand 2)
- Snai2 (snail family zinc finger 2)
- Sostdc1 (sclerostin domain containing 1)
- Sox9 (SRY (sex determining region Y)-box 9)
- Src (src proto-oncogene, non-receptor tyrosine kinase)
- Stat5a (signal transducer and activator of transcription 5A)
- Stat6 (signal transducer and activator of transcription 6)
- Sulf1 (sulfatase 1)
- Tbx2 (T-box 2)
- Tbx3 (T-box 3)
- Tet2 (tet methylcytosine dioxygenase 2)
- Tfap2c (transcription factor AP-2, gamma)
- Tgfb1 (transforming growth factor, beta 1)
- Tgfb2 (transforming growth factor, beta 2)
- Tgfb3 (transforming growth factor, beta 3)
- Tgfbr2 (transforming growth factor, beta receptor II)
- Tgm2 (transglutaminase 2, C polypeptide)
- Tnc (tenascin C)
- Tnf (tumor necrosis factor)
- Trp63 (transformation related protein 63)
- Twsg1 (twisted gastrulation BMP signaling modulator 1)
- Vdr (vitamin D (1,25-dihydroxyvitamin D3) receptor)
- Wnt4 (WNT family member 4)
- Wnt5a (WNT family member 5A)
- Zfp157 (zinc finger protein 157)
